ZM 241385
Homo sapiens, DSigDB

Evidence: PubChem bioassay activity

Targets (4):
- MAPT (microtubule associated protein tau)
- CYP1A2 (cytochrome P450 family 1 subfamily A member 2)
- CYP3A4 (cytochrome P450 family 3 subfamily A member 4): Potency 15.8489 uM
- TDP1 (tyrosyl-DNA phosphodiesterase 1): Potency 11.5821 uM; Potency 14.581 uM
